# response to heparin (GO:0071503)

Organism: Homo sapiens
Source: miEAA, GO Annotations indirect mature

microRNAs (13):
hsa-miR-1178-3p, hsa-miR-1197, hsa-miR-3165, hsa-miR-335-5p, hsa-miR-4434, hsa-miR-4516, hsa-miR-4531, hsa-miR-513a-5p, hsa-miR-552-3p, hsa-miR-5703, hsa-miR-6880-5p, hsa-miR-8071, hsa-miR-8080
